MP:0010724 thick interventricular septum
Mus musculus, Enrichr library MGI Mammalian Phenotype 2017

Set type: genes associated with a phenotype

Genes (24):
- Ptpn11 (protein tyrosine phosphatase, non-receptor type 11)
- Lbx1 (ladybird homeobox 1)
- Sos1 (SOS Ras/Rac guanine nucleotide exchange factor 1)
- Mmp9 (matrix metallopeptidase 9)
- Pax3 (paired box 3)
- Fkbp1b (FK506 binding protein 1b)
- Hspb8 (heat shock protein family B (small) member 8)
- Igf2r (insulin-like growth factor 2 receptor)
- Cav3 (caveolin 3)
- Sox4 (SRY (sex determining region Y)-box 4)
- Alpk3 (alpha-kinase 3)
- Slc39a4 (solute carrier family 39 (zinc transporter), member 4)
- Pepd (peptidase D)
- Cav1 (caveolin 1, caveolae protein)
- Hexim1 (hexamethylene bis-acetamide inducible 1)
- Gata5 (GATA binding protein 5)
- Ryr2 (ryanodine receptor 2, cardiac)
- Dusp8 (dual specificity phosphatase 8)
- INS
- Mylk3 (myosin light chain kinase 3)
- Abl1 (Abl proto-oncogene 1, non-receptor tyrosine kinase)
- Tnni3 (troponin I, cardiac 3)
- Raf1 (Raf1 proto-oncogene, serine/threonine kinase)
- Hdac2 (histone deacetylase 2)
